Set: Vaccinia virus Ankara 30 kDa secreted glycoprotein
Species: Homo sapiens
Database: Enrichr library Virus-Host PPI P-HIPSTer 2020
Set type: human proteins that interact, or are predicted to interact, with a virus or viral protein
Resource: http://phipster.org/

Genes (14):
FN1 BRCA1 STAT1 YWHAG STAT3 SFN YWHAE SRC YWHAB GRB2 YWHAZ YWHAH AP2A1 YWHAQ
